Organism: Homo sapiens
Source: Alliance of Genome Resources disease annotations
Evidence codes: IAGP association of genotype and phenotype

Associated genes (1):
- HLA-DQA1 (major histocompatibility complex, class II, DQ alpha 1): implicated, IAGP PMID:26856406

Disease: congenital toxoplasmosis
A toxoplasmosis that involves a reactivated infection of the mother transmitted to the fetus during pregnancy. Spontaneous abortion and stillbirth may occur.
Identifier: DOID:13336
Synonyms: Congenital Toxoplasma gondii Infection; Congenital Toxoplasma Infection; congenital toxoplasma infections; congenital toxoplasmoses; Fetal Toxoplasmoses; Fetal Toxoplasmosis
Parent terms: is a physical disorder; is a Central Nervous System Protozoal Infections; is a Infant, Newborn, Diseases; is a toxoplasmosis
